MIB complex
Sus scrofa, Gene Ontology annotations

A mitochondrial intermembrane space bridging complex consisting of components of the MICOS complex in the inner mitochondrial membrane, the SAM complex in the outer membrane, a conserved DNAJ protein (human DNAJC11) and Metaxin 1.

Identifier: GO:0140275
Synonyms: mitochondrial intermembrane space bridging complex; mitofilin complex
Parent terms: is a inner mitochondrial membrane protein complex
Aspect: cellular component
Evidence codes: IEA electronic annotation

Genes annotated directly (1):
- DNAJC11 (DnaJ heat shock protein family (Hsp40) member C11): part of, IEA
